ZNF664 (zinc finger protein 664)
Homo sapiens, ChEA3 tissue library, urinary

Content: genes co-expressed with the factor in samples of this tissue

Co-expressed genes (300):
DCAF7, PHF10, GJA3, NUDT21, ZNF146, HS2ST1, RTL6, FAM199X, DHX40, IPO8, FAM8A1, JADE3, PIP4K2B, BMI1, GTF2IP4, ZBTB26, CUL4B, C2CD5, CGGBP1, CPSF7, ZKSCAN8, MMGT1, MTNAP1, BBS10, MBTPS1,
ATXN7L3B, RAD21, EIF2AK1, LSM14A, TSPAN6, DHX9, NEO1, NONO, TMPO, PNMA8A, LANCL1, ELP1, HNRNPK, EIF3L, NUCKS1, DDB1, OCRL, CNOT6, PCMTD2, HNRNPA2B1, SPMIP4, GPRASP2, TSPAN3, HSDL1, CS,
HS6ST2, PFN2, PRPS2, TCAF1, DCLRE1A, TSPYL4, RAVER2, UBR7, ZBTB33, FAM168A, ILF3, GANAB, TXNDC16, MAGT1, ZCCHC14, NUP160, KDM3B, DCTN4, C6orf120, TFCP2, XPO7, MATCAP2, UBA1, USP22, ZFP62,
EEF1G, DHFR, PATZ1, TIMELESS, ZMYM3, DACH1, RBAK, QARS, HIRA, PM20D2, SMARCD1, RBM12, PRRC2B, TOMM20, HMGN1, RPL4, ZNF304, POT1, SYNCRIP, ZNF214, RNF40, DNM1L, CKAP5, CAPRIN1, PTPN11,
SIKE1, GTF2I, NUP133, PABIR2, HMG20A, LRPPRC, PARP1, INTS14, GTF3C1, IARS2, ZNF740, MTMR4, WDR48, WDR82, ARL5B, NEMP1, NDC1, TIA1, NKAIN2, ZMYM4, AP3M1, EXD2, IPO7, NACA, TOP2A,
NFYA, RBFOX2, DLAT, ALDH5A1, TMED10, ZBTB12, SNRNP200, CDC7, RCC2, PAPOLA, CHAMP1, LMNB1, ARHGAP19, LBR, IREB2, STT3B, NFRKB, EIF4B, THAP12, CKAP2, SLC39A9, MAML1, STOX1, PRPF8, POLDIP3,
POM121, RPAP3, ODC1, WASF1, RPL6, FUBP3, ZNF189, TMEM106C, HNRNPL, CCDC97, DLG3, AGK, UBTF, ZNF204P, PBX2, ALDH1A2, HMGN2, MCM3, OCA2, ZFP91, SSRP1, UNG, TMEM123, ADIPOR2, BCL9,
BCLAF1, RTN3, TUB, RP11-521C10.1, UBP1, TFAM, UBXN2B, HNRNPA1P10, GLO1, DROSHA, CPNE3, LARP1, FOXC1, RIMOC1, LGR5, SMARCE1, FAM168B, WDR6, API5, HOXB9, CD164, FAM20B, TAF9B, HNRNPA0, SLC29A2,
EMILIN3, LIN7A, HNRNPUL1, UBTD2, ATAD1, CBX2, PHKA1, AFDN, SMARCC1, RP11-366M4.14, SC5D, FIGNL1, AGBL5, ZNF317, NOL11, KIF11, MDC1, MBTPS2, SCAF8, ZNF512B, USP28, SAMTOR, TARBP1, FRAS1, ZNF768,
CTDSP2, H2AZ2, RMND5A, BCOR, SF3A1, ZNF300, MBTD1, SLC18B1, ERI2, PPP2R5D, ZNF629, PTBP1, SF3B1, B4GALT6, GSE1, RBBP4, CDC23, RAD23B, MCM6, ADGRL2, DAG1, ZBTB5, XPOT, CNOT1, PTGES3,
CASC3, HNRNPC, HACD3, SUPT16H, TRUB1, NEBL, MYH10, SRSF1, XRCC5, MED23, MCM4, EFNB3, DDX42, RFC5, PHF8, RPS4X, SULT1E1, TSPYL1, AMOT, SMC1A, NUP205, RCBTB1, YWHAE, HNRNPA3, LMX1B,
ANP32A, GOLGA2P7, ZNF84, MTPN, SLC35E2B, AFP, AKAP1, MCM2, UNC119B, TOPBP1, PDCD6IP, ERICH5, FMC1-LUC7L2, SCYL2, NCAPD3, SH2D7, CSE1L, EXOC7, BRD2, CBX3, REPIN1, SPIN1, TOP2B, ELMOD2, EEF2
